# Glycine, serine and threonine metabolism

Organism: Danio rerio
Source: FishEnrichr library KEGG 2019
Set type: genes taking part in a curated pathway

Genes (44):
agxt2 agxta agxtb alas1 alas2 aldh7a1 amt aoc2 bhmt bpgm cbsa cbsb chdh cth dao.1 dao.2 dao.3 dldh dmgdh gamt gatm gcat gcsha gcshb gldc
glyctk gnmt grhpra grhprb maoa pgam1a pgam1b pgam2 phgdh pipox psat1 psph sardh sdsl shmt1 shmt2 si:ch211-127i16.2 tdh tha1
